Gene list: Cephalexin
Species: Homo sapiens
Database: Harmonizome dataset DrugBank Drug Targets
Description: A semisynthetic first-generation cephalosporin antibiotic having methyl and beta-(2R)-2-amino-2-phenylacetamido groups at the 3- and 7- of the cephem skeleton, respectively. It is effective against both Gram-negative and Gram-positive organisms, and is used for treatment of infections of the skin, respiratory tract and urinary tract. (Chemical Entities of Biological Interest Ontology, CHEBI_3534)
Link: http://www.drugbank.ca/drugs/DB00567
Set type: drug
Association: protein-drug associations by manual literature curation
Measurement: association by literature curation

Genes (8):
ALB, CYP2D6, SLC15A1, SLC15A2, SLC22A5, SLC22A6, SLC22A8, SLC47A1
